Gene set: YKG1
Species: Homo sapiens
Database: Harmonizome dataset Achilles Cell Line Gene Essentiality Profiles
Description: A immortal human brain-derived cell line cell that has the characteristics: Human cell line derived from glioblastoma. TKG0453(Deposited from Tohoku Univ.). (Cell Line Ontology, CLO_0050640)
Set type: cell line
Association: gene-cell line associations by sensitivity of cell line to gene knockdown
Measurement: relative cell proliferation

Increased fitness (195):
ATP5PB, PYROXD1, CEACAM6, ULBP3, CBLL2, SLC2A5, PSTPIP2, SDR16C5, LEPROT, OR7A5, ZKSCAN4, POLR2B, YEATS4, ACO2, AGAP2, SEC13, SMG1, RDH8, KIR2DS4, ZNF135, RBM15, NOCT, TLE5, CKLF-CMTM1, WNT4,
BAG6, SLC30A1, RHBDL1, TSPAN17, MDH1B, ZZEF1, RORA, FAM131B, KHSRP, ITGB1, VPS37A, ACAA1, PPP2R5A, HLX, VCP, UGT1A3, SOCS6, ZIK1, ABCA7, LAMP1, CACNA2D4, BCR, ZNF236, TXNRD1, SEPTIN3,
CLK1, SLC10A5, PPP1R2, SSBP4, NR4A3, CYP3A4, IFI16, NRAS, GTF3C4, PM20D1, IL1RAPL2, ARPC1A, SENP3, NUMA1, PRSS36, ZBTB45, LRFN1, SLC4A2, AK2, LZIC, JDP2, FAM13A, OSGEP, TRIM58, LTBR,
CEBPD, TARDBP, HTR1D, SOD1, POLR2C, CUTC, HEY2, TWF2, CES1, SLC17A4, OXCT2, NFATC3, GSTP1, IRF2BPL, SLC12A1, DHX30, C1RL, DGKH, DLG2, SIRT7, CDH7, NT5M, ZNF792, HNF4G, MAP3K11,
CD1C, PNLIPRP1, CKM, MAB21L2, CD320, LGR6, KCNE4, PLXNC1, DDX52, DCTN4, C6orf118, SEMA6D, ZNF788P, ERP29, HOMER2, PADI3, CD151, FCRLA, SENP8, CUL5, CREG1, TRPC3, ATF6, CCR1, GADD45G,
DELEC1, OR8A1, STX6, CBR3, DAP, CD72, H1-7, ARHGAP15, UGT2B28, FKBP1A, CYP17A1, GRIK3, ISL1, SLC26A6, AP2S1, SLC35B1, UCK1, SLC5A3, BCKDHA, ELAVL1, CDC34, PPP1CB, MYBL1, CCL21, CARM1,
MATR3, SLC9A5, BCS1L, GBA1, APBB3, ZNF479, ARF5, ABCC3, ERCC8, MYLK3, P3H1, PRPH2, HLA-DMB, MDM2, ARL2-SNX15, NSF, REPIN1, GLIS1, ZNF835, CPNE3, FUBP1, PDE4DIP, POP7, NES, RIC8B,
USP18, FABP1, TBX3, SYT10, LRSAM1, BIRC8, FLT3, SFSWAP, RBBP4, RXFP4, PLA2G7, RNF19B, AHCY, RAD17, CRYBB2, AWAT2, TFPI, GEN1, RAB14, TAS2R38

Decreased fitness (166):
CHGA, B3GNT2, UCK2, DHX15, ADARB2, RPL34, CHID1, RXRG, SKI, KRT12, IGF1, NKX2-2, SRCAP, HK3, OR3A2, GNS, CHST12, SLC1A7, POMGNT1, KCTD3, LENG8, KRTAP10-5, PRDM5, MBD3, MIB2,
ORM1, CACNA2D1, THOC6, PRG2, TRIB3, LRP11, SLC39A10, LTB, UGT1A5, ARFGAP3, KCNJ8, CTSA, ZNF747, GABPB1, ATP6V0A1, CPA1, GDF2, TGIF2, ALDH7A1, ZNF628, MITF, KCNJ5-AS1, PIK3C2G, GNPAT, TUSC2,
MAP2, PPIA, EIF3H, CXCR6, PYCR2, PRODH, TMPRSS13, VPREB1, SSX6P, SLC16A1, CCNC, DNAJC8, HAUS1, SLC22A9, IRF9, PDHA1, SMPD3, ZNF738, GMIP, SLC17A5, DLK2, DDX21, TRIR, SNU13, ZNF154,
ZNF587, CES5A, SLC10A3, OR2T5, DCTN1, IGFBP1, PPA1, SRD5A1, OXCT1, LDLRAP1, RBM22, UBE2D3, PIK3CB, CLEC2D, HLA-E, PLSCR4, DOP1A, ZSCAN5A, ST6GALNAC2, F2RL1, PCSK9, CCL14, ABCD2, IL13, EFNA3,
GPX6, MOGAT1, SULF1, FETUB, CBX6, NFE2L2, TRAF1, GUCY2C, ZNF347, CYP24A1, CAPZB, KCNJ10, CRY1, TAF10, RPS29, BST2, MIS18BP1, ENAH, CALML4, H3C8, BGLAP, SLC22A13, EDAR, ADAT3, NUP58,
PRKD3, RUVBL2, ARID4A, GTF3C3, TRPV5, EPS8, ABHD16A, MCM6, CBLB, PSMA3, ZCCHC3, ALAS1, RPS6KB1, ANTXR1, NUP54, ELMO3, BCHE, SSX8P, FOXK2, ZBTB22, HMGXB4, PTGES3, DAG1, WNT2B, PTPRC,
BRD8, STX17, FAM120A, UBL7, TEC, EMX2, PSMA1, GARS1, LMNA, PTP4A2, PLRG1, TMPRSS11B, MUSK, TNFRSF13C, TLR6, OR1E1
